# negative regulation of mini excitatory postsynaptic potential (GO:0061886)

Organism: Homo sapiens
Source: miEAA, GO Annotations mature

microRNAs (1):
hsa-miR-30b-5p
